Relations of Homo sapiens COL2A1 in MSigDB transcription factor motif sets, through Pathway Commons

COL2A1 has its expression controlled by ALX4; CEBPA; CUX1; FOXA1; GCM1; LEF1; MAX; MYC; MYCN; MYOG; PITX2; REPIN1; RUNX2; SP1; TCF3; ZEB1.